Organism: Homo sapiens
Source: Harmonizome dataset Klijn et al., Nat. Biotechnol., 2015 Cell Line Gene Mutation Profiles
Set type: cell line
Association: gene-cell line associations by mutation of gene in cell line
Measurement: single nucleotide polymorphism by microarray

Genes (122):
- ZDHHC11 (zDHHC palmitoyltransferase 11)
- RPS6KL1 (ribosomal protein S6 kinase like 1)
- PPFIA2 (PPFI scaffold protein A2)
- SLC38A7 (solute carrier family 38 member 7)
- TSPAN8 (tetraspanin 8)
- KIAA1328 (KIAA1328)
- GMIP (GEM interacting protein)
- ATP5F1D (ATP synthase F1 subunit delta)
- TBC1D9 (TBC1 domain family member 9)
- DHX34 (DExH-box helicase 34)
- VPS50 (VPS50 subunit of EARP/GARPII complex)
- IGFBP5 (insulin like growth factor binding protein 5)
- MIA2 (MIA SH3 domain ER export factor 2)
- MIDN (midnolin)
- DPY19L1 (dpy-19 like C-mannosyltransferase 1)
- MEX3D (mex-3 RNA binding family member D)
- HPS3 (HPS3 biogenesis of lysosomal organelles complex 2 subunit 1)
- RAB3GAP1 (RAB3 GTPase activating protein catalytic subunit 1)
- DNAH3 (dynein axonemal heavy chain 3)
- GAK (cyclin G associated kinase)
- KIAA1191 (KIAA1191)
- KLHL17 (kelch like family member 17)
- ACLY (ATP citrate lyase)
- PSMB4 (proteasome 20S subunit beta 4)
- ZNF530 (zinc finger protein 530)
- FAM120A (family with sequence similarity 120 member A)
- DENND1C (DENN domain containing 1C)
- ZNF324B (zinc finger protein 324B)
- USP13 (ubiquitin specific peptidase 13)
- ZNF574 (zinc finger protein 574)
- YIPF1 (Yip1 domain family member 1)
- DMXL1 (Dmx like 1)
- CFAP119 (cilia and flagella associated protein 119)
- DHX33 (DEAH-box helicase 33)
- ZC3H8 (zinc finger CCCH-type containing 8)
- WASHC5 (WASH complex subunit 5)
- MOV10 (Mov10 RNA helicase)
- HTT (huntingtin)
- SOX4 (SRY-box transcription factor 4)
- NKTR (natural killer cell triggering receptor)
- PLCD3 (phospholipase C delta 3)
- SAMD1 (sterile alpha motif domain containing 1)
- COL5A2 (collagen type V alpha 2 chain)
- TAF1B (TATA-box binding protein associated factor, RNA polymerase I subunit B)
- GANC (glucosidase alpha, neutral C)
- PTPRD (protein tyrosine phosphatase receptor type D)
- ATP7A (ATPase copper transporting alpha)
- ANK2 (ankyrin 2)
- CD2AP (CD2 associated protein)
- TP53 (tumor protein p53)
- ZBTB11 (zinc finger and BTB domain containing 11)
- CIC (capicua transcriptional repressor)
- BACH2 (BACH transcriptional regulator 2)
- RECQL5 (RecQ like helicase 5)
- POLRMT (RNA polymerase mitochondrial)
- STK40 (serine/threonine kinase 40)
- ELAC1 (elaC ribonuclease Z 1)
- EPHB4 (EPH receptor B4)
- CNNM3 (cyclin and CBS domain divalent metal cation transport mediator 3)
- EIF4ENIF1 (eukaryotic translation initiation factor 4E nuclear import factor 1)
- SYNE3 (spectrin repeat containing nuclear envelope family member 3)
- MADD (MAP kinase activating death domain)
- ATR (ATR checkpoint kinase)
- RSPH1 (radial spoke head component 1)
- TPR (translocated promoter region, nuclear basket protein)
- PIBF1 (progesterone immunomodulatory binding factor 1)
- NEDD1 (NEDD1 gamma-tubulin ring complex targeting factor)
- KHK (ketohexokinase)
- NRP1 (neuropilin 1)
- BTN3A1 (butyrophilin subfamily 3 member A1)
- DENND4A (DENN domain containing 4A)
- PCDH15 (protocadherin related 15)
- ZBED11 (zinc finger BED-type containing 11)
- ABCC3 (ATP binding cassette subfamily C member 3)
- RIF1 (replication timing regulatory factor 1)
- RBM25 (RNA binding motif protein 25)
- INTS5 (integrator complex subunit 5)
- GZMH (granzyme H)
- SYNE2 (spectrin repeat containing nuclear envelope protein 2)
- FAT3 (FAT atypical cadherin 3)
- TTN (titin)
- TRANK1 (tetratricopeptide repeat and ankyrin repeat containing 1)
- FAM120AOS (family with sequence similarity 120 member A opposite strand)
- CGNL1 (cingulin like 1)
- STX5 (syntaxin 5)
- KLRC1 (killer cell lectin like receptor C1)
- TSLIG2 (tRNA splicing ligase complex subunit 2)
- IL6ST (interleukin 6 cytokine family signal transducer)
- TRPM4 (transient receptor potential cation channel subfamily M member 4)
- GAR1 (GAR1 ribonucleoprotein)
- UTRN (utrophin)
- EMC1 (ER membrane protein complex subunit 1)
- TICRR (TOPBP1 interacting checkpoint and replication regulator)
- CTTNBP2NL (CTTNBP2 N-terminal like)
- GPR37 (G protein-coupled receptor 37)
- IREB2 (iron responsive element binding protein 2)
- CIAO3 (cytosolic iron-sulfur assembly component 3)
- MAST4 (microtubule associated serine/threonine kinase family member 4)
- PKD2L1 (polycystin 2 like 1, transient receptor potential cation channel)
- NEIL3 (nei like DNA glycosylase 3)
- SFSWAP (splicing factor SWAP)
- TAOK3 (TAO kinase 3)
- PHF2 (PHD finger protein 2)
- NBAS (NBAS subunit of NRZ tethering complex)
- TXNDC11 (thioredoxin domain containing 11)
- AHDC1 (AT-hook DNA binding motif containing 1)
- BAG3 (BAG cochaperone 3)
- MLX (MAX dimerization protein MLX)
- NCOR2 (nuclear receptor corepressor 2)
- NES (nestin)
- NIPBL (NIPBL cohesin loading factor)
- UNC80 (unc-80 subunit of NALCN channel complex)
- TLK2 (tousled like kinase 2)
- COL9A3 (collagen type IX alpha 3 chain)
- ZNF205 (zinc finger protein 205)
- BEX4 (brain expressed X-linked 4)
- PAXBP1 (PAX3 and PAX7 binding protein 1)
- DUSP10 (dual specificity phosphatase 10)
- ZNF516 (zinc finger protein 516)
- NIBAN2 (niban apoptosis regulator 2)
- VPS41 (VPS41 subunit of HOPS complex)
- RAB11B (RAB11B, member RAS oncogene family)

Set: NCI-H716
